Pathway: Apoptosis signaling pathway
Species: Mus musculus
Database: PANTHER Pathway, Enrichment Map gene sets
Identifier: P00006
Note: members projected from human orthologs

Genes (84):
- Prkcq (protein kinase C, theta)
- Atf4 (activating transcription factor 4)
- Aifm1 (apoptosis-inducing factor, mitochondrion-associated 1)
- Atf7 (activating transcription factor 7)
- Gzmf (granzyme F)
- Tnfrsf1b (tumor necrosis factor receptor superfamily, member 1b)
- Prkcd (protein kinase C, delta)
- Endog (endonuclease G)
- Pik3ca (phosphatidylinositol-4,5-bisphosphate 3-kinase catalytic subunit alpha)
- Fos (Fos proto-oncogene, AP-1 transcription factor subunit)
- Ikbkb (inhibitor of kappaB kinase beta)
- Eif2ak2 (eukaryotic translation initiation factor 2-alpha kinase 2)
- Diablo (diablo, IAP-binding mitochondrial protein)
- Prkcg (protein kinase C, gamma)
- Gzmb (granzyme B)
- Prkra (protein kinase, interferon inducible double stranded RNA dependent activator)
- Bax (BCL2-associated X protein)
- Map3k1 (mitogen-activated protein kinase kinase kinase 1)
- Atf3 (activating transcription factor 3)
- Tradd (TNFRSF1A-associated via death domain)
- Bak1 (BCL2-antagonist/killer 1)
- Akt3 (Akt serine/threonine kinase 3)
- Atf6b (activating transcription factor 6 beta)
- Prkca (protein kinase C, alpha)
- Prkce (protein kinase C, epsilon)
- Birc3 (baculoviral IAP repeat-containing 3)
- Madd (MAP-kinase activating death domain)
- Mapk8 (mitogen-activated protein kinase 8)
- Map4k4 (mitogen-activated protein kinase kinase kinase kinase 4)
- Mapk1 (mitogen-activated protein kinase 1)
- Apaf1 (apoptotic peptidase activating factor 1)
- Tnf (tumor necrosis factor)
- Ltb (lymphotoxin B)
- Map4k2 (mitogen-activated protein kinase kinase kinase kinase 2)
- Casp8 (caspase 8)
- Fadd (Fas associated via death domain)
- Rel (Rel proto-oncogene, NFKB subunit)
- Map3k5 (mitogen-activated protein kinase kinase kinase 5)
- Tnfsf10 (tumor necrosis factor (ligand) superfamily, member 10)
- Traf2 (TNF receptor-associated factor 2)
- Igf2r (insulin-like growth factor 2 receptor)
- Akt1 (Akt serine/threonine kinase 1)
- Nfkbia (nuclear factor of kappa light polypeptide gene enhancer in B cells inhibitor, alpha)
- Map3k14 (mitogen-activated protein kinase kinase kinase 14)
- Trp53 (transformation related protein 53)
- Pik3cb (phosphatidylinositol-4,5-bisphosphate 3-kinase catalytic subunit beta)
- Tnfrsf1a (tumor necrosis factor receptor superfamily, member 1a)
- Nfkb1 (nuclear factor of kappa light polypeptide gene enhancer in B cells 1, p105)
- Prkch (protein kinase C, eta)
- Akt2 (Akt serine/threonine kinase 2)
- Prkcb (protein kinase C, beta)
- Bik (BCL2-interacting killer)
- Birc2 (baculoviral IAP repeat-containing 2)
- Jdp2 (Jun dimerization protein 2)
- Pik3cd (phosphatidylinositol-4,5-bisphosphate 3-kinase catalytic subunit delta)
- Lta (lymphotoxin A)
- Fasl (Fas ligand)
- Jun (Jun proto-oncogene, AP-1 transcription factor subunit)
- Casp9 (caspase 9)
- Map4k3 (mitogen-activated protein kinase kinase kinase kinase 3)
- Map2k4 (mitogen-activated protein kinase kinase 4)
- Chuk (conserved helix-loop-helix ubiquitous kinase)
- Bcl2 (B cell leukemia/lymphoma 2)
- Xiap (X-linked inhibitor of apoptosis)
- Casp3 (caspase 3)
- Casp7 (caspase 7)
- Eif2s1 (eukaryotic translation initiation factor 2, subunit 1 alpha)
- Daxx (Fas death domain-associated protein)
- Map2k7 (mitogen-activated protein kinase kinase 7)
- Atf2 (activating transcription factor 2)
- Bcl2l11 (BCL2 like 11)
- Mapk10 (mitogen-activated protein kinase 10)
- Rela (Rela proto-oncogene, NFKB subunit)
- Mapk3 (mitogen-activated protein kinase 3)
- Fas (Fas cell surface death receptor)
- Relb (Relb proto-oncogene, NFKB subunit)
- Atf6 (activating transcription factor 6)
- Cradd (CASP2 and RIPK1 domain containing adaptor with death domain)
- Tnfrsf10b (tumor necrosis factor receptor superfamily, member 10b)
- Nfkb2 (nuclear factor of kappa light polypeptide gene enhancer in B cells 2, p49/p100)
- Map2k3 (mitogen-activated protein kinase kinase 3)
- Ripk1 (receptor (TNFRSF)-interacting serine-threonine kinase 1)
- Bcl2l1 (BCL2-like 1)
- Mapk9 (mitogen-activated protein kinase 9)
